GO0048312 intracellular distribution of mitochondria
Mus musculus, miEAA, miRWalk GO mature

microRNAs (1):
mmu-miR-205-5p
